Mast progenitor cell, Bone marrow
Homo sapiens, CellMarker 2.0

Cell Ontology: CL:0002028
Papers: Dysregulated hematopoiesis in bone marrow marks severe COVID-59. Cell discovery 2021 (PMID 34349096)
Tissue: Bone marrow
Condition: normal

Marker genes (2):
- CLC (Charcot-Leyden crystal galectin): experiment (PMID 34349096)
- MS4A2 (membrane spanning 4-domains A2): experiment (PMID 34349096)
